Organism: Gallus gallus
Source: Gene Ontology annotations
Aspect: biological process
Evidence codes: IEA electronic annotation; ISS sequence or structural similarity

Genes annotated directly (3):
- LHX1 (LIM homeobox 1): involved in, IEA; ISS
- OSR1 (odd-skipped related transciption factor 1): involved in, IEA
- RACK1 (receptor for activated C kinase 1): involved in, ISS

GO term: positive regulation of gastrulation
Any process that activates or increases the frequency, rate or extent of gastrulation.
Identifier: GO:2000543
Parent terms: is a regulation of gastrulation; is a positive regulation of embryonic development
Regulates: positively regulates gastrulation
